Transcription factor: KLF14 (KLF transcription factor 14)
Species: Homo sapiens
Database: ChEA3 tissue library, muscle
Content: genes co-expressed with the factor in samples of this tissue

Co-expressed genes (300):
MAP2K7, SLC2A4RG, SPATA2, BCL7B, OR7E47P, CTDNEP1, CARM1, UCK1, GEMIN8P4, ZNF358, ZNF524, RPIA, MAF1, MYPOP, FAM89B, PITX3, CHRAC1, CCDC97, SSU72, QDPR, LHX6, ACTA1, KEAP1, GDF1, FUZ,
ZNF865, PRSS56, SLC35A4, FZD9, FOXO4, FASTK, ORAI1, TMEM203, STK25, DEDD, PEX5, DHPS, DBNDD1, NKAIN1, AKT1S1, SMDT1, FTH1P19, ASB13, DYNLL2, MAP2K2, C16orf86, REXO4, KBTBD13, LSM10, TBX1,
IFRD2, CACNG6, TMEM233, UBALD2, ASB12, SCX, ZNF511, RSAD1, PDCD2L, AVPR2, SH2B2, UBQLN4, SEPHS1P6, LIPT2, NRL, ZNF784, TAL2, DEXI, PWWP2B, USP21, TMEM143, KCTD2, RP11-730A19.9, POMGNT2, MRPL38,
IMPA2, STK40, ZC3HC1, MAP3K10, GSK3A, PTGDR2, TMEM11, CACNG1, THAP11, RTN2, FBRSL1, CERS1, CPTP, ST3GAL3, MESP1, RGMA, LRRC20, ZNF579, CMBL, PLCD3, TUSC2, DOHH, FAM78B, UBL7, ANKRD35,
LSM14B, OXA1L, NLRX1, ATP5F1D, PABIR1, GAMT, MAP6D1, TCF15, FXYD1, TRIM50, USF2, GRK2, UBL4A, GID4, DBNDD2, MCAT, SRRD, DVL1, TMEM52, RNF220, ILRUN, MRPS24, C19orf47, FRAT1, THAP7,
ZNF853, COBL, SCN1B, BORCS6, ATP23, MFNG, CATSPER3, ATG4D, DMTN, LTAP1, HOXC9, SDR39U1, TLE5, PLPBP, LBX1, TMEM177, SP2, LMO1, SHISA4, OSBPL1A, GTPBP6, HCCS, NUDT8, ARAF, PIP4K2B,
SOX18, MACROD1, MIF4GD, CUEDC1, HSPB6, PABPC4, EEFSEC, ATP6V1E2, TBC1D17, ZNF787, TESK1, PHYH, FAM50B, USP39, PDAP1, NR1H2, FBXO6, COX4I2, BTBD6, EMC6, C11orf71, PLAAT1, ARPC5L, SIRT3, CLPP,
RNF10, TMEM201, POLR2J, SLC25A28, GPATCH3, CDK11B, AKAP7, METTL25B, EIF3J, UPK3A, TLE2, CLYBL, WDR62, ALKBH7, AIMP2, TNNC2, DUSP26, PRKACA, DYRK1B, HOXC10, SYPL2, ENSA, DECR2, FBXW5, ENDOG,
PRPH2, MEPCE, CKM, LYSMD2, FIZ1, CHCHD4, FHL3, CFAP46, VGLL2, CIMAP1D, CHRNA10, VPS4A, COX6A2, EIF4EBP3, PSMF1, PPP3CB, FATE1, UBE2B, SGTA, CBX7, MDH2, TAF4, HEXD, TXN2, ARX,
TM6SF1, C6orf136, ACADS, PGP, WDTC1, BABAM1, PRICKLE3, KBTBD4, TMEM186, RPP25L, HOXA4, SPR, POU2AF2, VAPB, PPP1R3D, CLEC14A, THEM6, DNAAF5, HADH, RXRA, SAMM50, ESRRA, MAIP1, NHLRC1, NT5M,
SLC25A11, TECR, YTHDF1, LYRM9, DUSP13B, CTF1, E2F6, TMEM38A, SURF1, SYPL1, MRPL34, FXN, CLEC2L, DDX1, FITM1, NFIX, KCNJ12, CRAT, EIF4E3, TWNK, POLR3GL, SLC37A4, BAG1, AMIGO1, KCMF1,
UBAC1, GYPC, FRS3, LRRC14B, UBXN1, HCFC1R1, PMVK, CHMP7, TMUB1, PDE4A, OLFM1, CISD3, CCDC69, HDAC11, FHOD1, NPEPL1, FAM220A, SNAPIN, CHMP6, PLPP7, TMEM150A, UBIAD1, DPH2, METAP1D, RP11-259G18.1
